# ZNF397 (zinc finger protein 397)

Organism: Homo sapiens
Source: ChEA3 tissue library, pancreas
Content: genes co-expressed with the factor in samples of this tissue

Co-expressed genes (300):
ZBTB25, RBM22P2, ZFP14, ABHD18, WBP2NL, AC074141.3, PCDHB1, PPARA, CCNB3P1, ZBTB20, FBXO48, BTBD7P1, SUZ12P1, TRIM72, RP1-296G17.3, SLC36A2, AC156455.2, GON4L, CCR4, ZBTB8A, ZDHHC15, GSDMA, YIPF4, RP11-15G8.1, TRMT9B,
ZNF99, ZNF969P, LRIG2, ZNF26, ZNF662, ZNF268, VPS53, ACTR3C, FFAR2, SFI1, GPR82, PIAS2, CFAP251, SLC60A1, CTD-2369P2.10, NEK5, RPL32P3, ZNF320, CTD-2521M24.4, SCYL3, ZNF891, ERCC4, CTC-479C5.12, MKRN5P, CELF4,
ZNF70, CHST5, AC016712.1, LLNLF-187D8.1, AARD, DPPA4, GDPGP1, RRN3P1, RPLP0P2, IBA57, RP11-44M6.3, CNDP1, AC010886.2, IGF1, RPL21P135, PGBD4, PRKN, TERB1, ZNF876P, NPFFR1, EML6, CACNA1A, GPATCH2, MAP3K13, TMPRSS11B,
CNR2, AICDA, LRRC37A5P, CSF2RA, ZNF234, RP11-809N15.3, MS4A2, AFMID, CATSPER2, HEPACAM, PHACTR1, RP11-362F19.2, CIMIP5, LRRC2, PPIAL4G, KCNJ3, RFTN2, TNRC6B, SCRG1, VRK3, H2BC26, EYS, RP1-34L19.1, MARVELD3, GAN,
ZNF527, U2AF1L4, AC083899.1, SECISBP2, CFAP107, ZNF383, ETFBKMT, ZC3H10, MS4A10, MKRN9P, GPLD1, TDRD12, CA5B, GPALPP1, CCDC186, ZNF492, LRRC37A, KIAA1210, ALG14, TVP23C, INTS6, MMACHC, ANKRD45, PCBD2, CFAP53,
KB-1980E6.2, ZNF652, ZNF518A, RP5-994D16.11, RBM17P4, RP11-38O23.4, DNAJC24, SLC26A4, ZNF726, ZSWIM1, ZC3H8, PCNX2, MRNIP, SCAND2P, OR1AB1P, LGI1, AGBL4, SYT14, HOOK2, NHLRC3, MAS1, RP11-346I3.2, ARSG, RP11-503N18.5, RAD54L2,
ADAM29, ATP1A4, ZNF814, RP11-353N4.5, TMEM239, ARID5B, RP11-631M6.3, NCALD, RP11-354K4.1, RP11-386I23.1, GPR83, PDZD7, ZMYM6, BCDIN3D, LILRA5, NOVA1, TNIP3, ZNF713, ANKUB1, MYO3B, COL28A1, TMEM105, CYP1A2, RAD52, DUSP19,
RP3-499B10.3, MEIOC, AC063976.7, CTD-3006G17.2, RPS6KA6, ANGEL2, RP11-358L22.2, CNKSR3, CCNDBP1, RHD, MARVELD2, ANKS4B, LEAP2, INIP, RP11-473P24.2, MORN3, ZNF284, ZNF688, PPIL6, ZNF490, RP11-114M5.1, TPM4P1, CTC-281F24.3, SLC52A1, TNRC6C,
NIFKP4, RHOXF2, RAD51AP1P1, AGO3, PINLYP, ZNF765, KLLN, HMGB1P39, SYCP3, ANKRD30B, SLC60A2, PURA, SLC16A10, RP11-451G4.2, ARL17B, MIR9-1HG, SULT1A1, SYCP1, SERAC1, CTC-543D15.1, SNX27, ZNF100, SLC13A4, MRPS17P1, GABPB2,
ZNF285, ZNF605, ZNF280D, CD3G, OFD1P17, LINC02210, CD47, ENTPD1, PCDHGA8, FYRD1, MDM4, TCF23, ARIH1, VDAC1P8, RP11-154D6.2, FAM110D, RNASEH2B, TTC39C, PAAF1, KIAA0825, AC017078.1, AC009967.3, ZNF540, TTC17, NANOGP1,
NMNAT1, GPR155, ATP8A2P2, EIF2S2P5, RP11-474L11.5, ZNF791, PPIE, SLC25A45, USP8, HS3ST3B1, CEP112, RP11-157G21.2, SPATA6, RPS2P45, RP11-188C12.2, ZNF321P, REX1BD, ZNF577, MED28, RP11-483G21.3, CRIPT, RUFY2, SDHCP4, TDRD6, CCDC148,
AC005281.1, PARD6B, RP11-124L9.1, POU5F1B, LINC03124, IL5RA, ETFDH, OR7E21P, AC010733.5, GUSBP3, OAZ3, CRX, PSG2, RP11-162G10.1, CTD-2538A21.1, DCUN1D3, TCEANC2, FAM76A, ICA1L, DCLRE1C, RP11-21G15.1, ZNF506, ZNF714, FZD3, HSP90AB7P
